GO term: amino acid:proton symporter activity
Species: Mus musculus
Database: Gene Ontology annotations
Description: Enables the transfer of a solute or solutes from one side of a membrane to the other according to the reaction: amino acid(out) + H+(out) = amino acid(in) + H+(in).
Identifier: GO:0005280
Synonyms: hydrogen:amino acid symporter activity
Parent terms: is a amino acid:monoatomic cation symporter activity; is a solute:proton symporter activity
Child terms with annotated genes: proline:proton symporter activity (2); gamma-aminobutyric acid:proton symporter activity (2)
Aspect: molecular function
Evidence codes: IBA biological aspect of ancestor; IDA direct assay; IEA electronic annotation; ISO sequence orthology; ISS sequence or structural similarity

Genes annotated directly (5):
- Slc25a18 (solute carrier family 25 (mitochondrial carrier), member 18): enables, ISS; IEA; ISO
- Slc25a22 (solute carrier family 25 (mitochondrial carrier, glutamate), member 22): enables, ISS; IEA; ISO
- Slc36a3 (solute carrier family 36 (proton/amino acid symporter), member 3): enables, IBA
- Slc36a2 (solute carrier family 36 (proton/amino acid symporter), member 2): enables, IDA PMID:11959859; IDA (has input glycine zwitterion) PMID:14600155; ISS (has input glycine zwitterion; has input L-alanine zwitterion; has input beta-alanine zwitterion; has input L-serine zwitterion); IBA; 2 more
- Slc36a1 (solute carrier family 36 (proton/amino acid symporter), member 1): enables, IDA PMID:11959859; IBA; ISO; IEA
